Factor: DDX21 (DExD-box helicase 21)
Organism: Homo sapiens
Source: GTRD 20.06 (part 1 of 2)
Method: at least one ChIP-seq meta-cluster of the factor in the promoter, -1000 to +100 bp from the transcription start site

Bound genes (3837):
AAAS, AAK1, AAMP, AAR2, ABCB8, ABCC5, ABCD4, ABCF2, ABI1, ABLIM2, ABRAXAS2, ABT1, AC002310.2, AC002310.4, AC002470.1, AC004156.1, AC004839.2, AC004908.2, AC005523.1, AC005696.1, AC006115.1, AC006238.1, AC006449.6, AC008403.3, AC008572.1,
AC008686.1, AC008735.2, AC008764.6, AC009118.2, AC009133.4, AC009163.7, AC010319.3, AC011445.2, AC011468.5, AC012306.2, AC012313.7, AC012313.9, AC012485.1, AC015795.1, AC015802.4, AC016027.1, AC016257.1, AC016738.1, AC020659.2, AC020910.5, AC022364.1, AC025766.1, AC026191.1, AC034102.3, AC053503.5,
AC067930.1, AC068205.2, AC068473.5, AC068831.6, AC073314.1, AC073508.3, AC074032.1, AC074044.1, AC078846.1, AC087623.2, AC090844.2, AC091271.1, AC092117.1, AC092119.3, AC092295.1, AC092944.1, AC093249.2, AC097532.2, AC098850.2, AC100778.3, AC100835.1, AC103952.1, AC104564.4, AC104662.2, AC106028.2,
AC112220.2, AC114956.1, AC120024.1, AC120498.9, AC125494.1, AC127002.2, AC131235.3, AC134682.1, AC135048.3, AC135050.5, AC139530.1, AC145285.3, AC211476.2, AC233992.3, AC242426.2, AC242426.3, AC243585.2, ACAD8, ACADVL, ACBD5, ACLY, ACOT13, ACOX3, ACP2, ACP6,
ACSF3, ACTB, ACTR10, ACTR1A, ACTR3B, ACTR8, AD000671.3, ADAM22, ADAT1, ADAT2, ADAT3, ADCK1, ADGRE3, ADGRF3, ADIPOR2, ADO, ADPGK, ADPRHL1, ADPRM, ADPRS, ADRM1, ADSL, ADSS2, AF213884.3, AFG1L,
AFG3L1P, AFTPH, AGAP1, AGBL3, AGFG1, AGPS, AGPS-DT, AHCTF1, AHCY, AHCYL1, AHCYL2, AHDC1, AHSA1, AIDA, AIMP1, AIRIM, AK6, AK9, AKAP17A, AKAP3, AKAP8, AKIRIN2, AKT1S1, AL031056.1, AL031665.2,
AL033528.2, AL034428.1, AL109811.4, AL118558.3, AL133551.1, AL136301.1, AL137856.1, AL138762.1, AL138831.1, AL139035.1, AL160291.1, AL162171.1, AL353708.1, AL353708.3, AL356488.2, AL358933.1, AL391069.3, AL627171.1, AL691403.2, ALDH5A1, ALG1, ALG10, ALG10B, ALG12, ALG14,
ALG2, ALG3, ALG8, ALG9, ALKBH1, ALKBH3, ALKBH4, ALKBH8, ALYREF, AMBRA1, AMDHD2, AMMECR1L, AMN1, AMN1-AS1, ANAPC11, ANAPC15, ANAPC2, ANAPC5, ANGEL2, ANKFY1, ANKIB1, ANKRD13A, ANKRD13B, ANKRD17, ANKRD17-DT,
ANKRD24, ANKRD40, ANKRD49, ANKRD54, ANKS3, ANTKMT, ANXA4, AP000347.2, AP001062.2, AP001160.3, AP1AR, AP1M1, AP2B1, AP2M1, AP2S1, AP3S2, AP4B1, AP4E1, AP5S1, AP5Z1, APBA3, APH1A, API5, APLF, APPL2,
AQR, ARAP1, ARF1, ARF4, ARFGAP1, ARFGEF2, ARFIP1, ARFIP2, ARFRP1, ARHGAP1, ARHGAP11B-DT, ARHGAP19, ARHGAP19-SLIT1, ARHGAP4, ARHGAP44, ARHGEF1, ARHGEF7, ARID3B, ARID4B, ARID5A, ARK2N, ARL14EP, ARL5B, ARL6, ARL6IP4,
ARL6IP6, ARL8B, ARMC1, ARMC5, ARMC7, ARMH3, ARPC5L, ARPP19, ARSK, ARV1, ASB13, ASB6, ASCC2, ASPHD2, ASPSCR1, ASTE1, ASXL1, ATAD3A, ATAD3B, ATE1, ATF6, ATF6-DT, ATF6B, ATG101, ATG13,
ATG14, ATG16L1, ATG4A, ATG4B, ATG4C, ATG5, ATL3, ATN1, ATP11C, ATP13A1, ATP13A2, ATP13A4, ATP5F1A, ATP5F1D, ATP5MC1, ATP5MF, ATP5MF-PTCD1, ATP5MJ, ATP5PF, ATP5PO, ATP6AP2, ATP6V0B, ATP6V0D1, ATP6V0D1-DT, ATP6V1D,
ATP6V1F, ATP6V1G2, ATP6V1G2-DDX39B, ATP6V1H, ATP8B1-AS1, ATPAF2, ATPSCKMT, ATR, ATRAID, ATXN1L, ATXN2, ATXN2-AS, ATXN2L, ATXN7L2, ATXN7L3B, AUNIP, AUP1, AURKA, AURKAIP1, AZI2, B3GALNT2, B3GALT6, B3GALT9, B4GALT7, BABAM1,
BACE1, BAD, BAG5, BAG6, BANF1, BANP, BAX, BBIP1, BBS10, BBS9, BCAP29, BCAS2, BCKDK, BCORL1, BDH2, BECN1, BET1, BET1L, BFAR, BICD2, BIRC5, BIRC6, BIVM, BLOC1S5, BLOC1S5-TXNDC5,
BLTP2, BLZF1, BMS1, BMS1P4, BMS1P4-AGAP5, BNIP1, BNIP2, BOD1, BOD1L1, BOLA1, BOLA3, BOLA3-DT, BORCS7, BORCS8, BRCA1, BRD3, BRD3OS, BRD8, BRD9, BRF2, BRIX1, BRME1, BRMS1, BRMS1L, BROX,
BRPF1, BRWD1, BTF3L4, BTRC, BUB1B, BUB3, BUD23, BUD31, BYSL, C10orf143, C10orf88, C10orf95-AS1, C11orf58, C12orf43, C12orf76, C15orf40, C16orf86, C16orf95, C16orf95-DT, C17orf75, C18orf32, C19orf44, C19orf47, C19orf48P, C19orf53,
C19orf81, C1D, C1orf105, C1orf122, C1orf159, C1orf174, C1orf35, C1orf74, C1QBP, C2CD2L, C2CD3, C2CD5, C2orf42, C2orf68, C2orf76, C3orf38, C4orf46, C5orf22, C5orf34, C5orf63, C6orf52, C6orf89, C7orf25, C8G, C8orf33,
C8orf44, C8orf76, C9orf163, C9orf43, C9orf78, CAAP1, CACTIN, CACYBP, CALCOCO1, CALCOCO2, CALR3, CAMLG, CAND1, CANT1, CAP1, CAP1P2, CAPG, CAPN10, CAPN15, CAPRIN1, CAPZA1, CAPZB, CARD8, CARF, CARS1,
CASP9, CASTOR2, CASTOR3P, CATSPERD, CATSPERG, CBFB, CBR4, CBX1, CC2D1A, CCAR2, CCDC107, CCDC117, CCDC124, CCDC126, CCDC137, CCDC142, CCDC146, CCDC150, CCDC157, CCDC163, CCDC174, CCDC18, CCDC191, CCDC22, CCDC25,
CCDC28A, CCDC28A-AS1, CCDC51, CCDC57, CCDC59, CCDC6, CCDC71, CCDC77, CCDC86, CCDC88A, CCDC9, CCDC90B, CCDC91, CCNC, CCND3, CCNJ, CCNL1, CCNL2, CCNT1, CCNT2, CCP110, CCPG1, CCT3, CCT4, CCT5,
CCT6B, CCT6P1, CCT8, CCZ1, CCZ1B, CCZ1P1, CD2BP2, CD70, CD72, CDC123, CDC16, CDC23, CDC25A, CDC26, CDC34, CDC40, CDC45, CDC6, CDCA3, CDCA5, CDCA8, CDH13-AS2, CDIN1, CDIP1, CDIPT,
CDIPTOSP, CDK11A, CDK11B, CDK12, CDK19, CDK5, CDK5RAP1, CDK5RAP2, CDK8, CDK9, CDKL3, CDKN2C, CENPBD1P, CENPC, CENPL, CENPO, CENPP, CENPT, CENPX, CEP104, CEP128, CEP162, CEP170, CEP290, CEP350,
CEP57L1, CEP76, CERT1, CES2, CFAP298, CFAP298-TCP10L, CFAP410, CFAP52, CFAP61, CFAP96, CFAP99, CFDP1, CFL1, CGGBP1, CHAC2, CHCHD2, CHCHD3, CHCHD4, CHCHD5, CHCHD6, CHD1, CHD8, CHEK2, CHERP, CHFR,
CHM, CHMP1B, CHMP2A, CHMP2B, CHMP4B, CHMP6, CHRAC1, CHRNB1, CHSY1, CHTF8, CHUK, CIAO1, CIAO2A, CIAO2B, CIAO3, CIAPIN1, CIC, CIDECP1, CIPC, CIRSR, CIZ1, CKMT2-AS1, CLASP1, CLDN12, CLDND1,
CLEC16A, CLHC1, CLINT1, CLK2, CLK3, CLN3, CLNS1A, CLP1, CLPB, CLPP, CLPTM1, CLPTM1L, CLPX, CLTC, CLUH, CMAS, CMTR1, CNIH4, CNOT1, CNOT11, CNOT2, CNOT4, CNOT7, CNOT8, CNPY2,
CNST, CNTD1, COA1, COA3, COA5, COA8, COASY, COG1, COG2, COG3, COG4, COG8, COMMD1, COMMD2, COMMD5, COMMD9, COPA, COPE, COPS2, COPS4, COPS5, COPS7A, COPS7B, COPS8, COPS8-DT,
COPS9, COQ10A, COQ4, COQ5, COQ7, COQ7-DT, COQ9, CORO7, COX14, COX15, COX16, COX17, COX19, COX4I1, COX7A2, COX7A2L, COX7B, COX7C, CPAP, CPB2-AS1, CPEB3, CPEB4, CPOX, CPSF1, CPSF4,
CPSF7, CRADD, CRAT, CRBN, CREB3, CREBL2, CRELD2, CRK, CRLS1, CRNKL1, CRTC2, CRYZ, CRYZL1, CSAD, CSNK1G1, CSNK2A2, CSNK2B, CSPP1, CSRNP2, CSTF1, CSTF2, CSTF2T, CSTF3, CSTF3-DT, CSTPP1,
CTB-30L5.1, CTDP1, CTIF, CTNNBL1, CTNS, CTR9, CTU1, CTU2, CUEDC2, CUL2, CUL4A, CUTC, CWC15, CWC22, CWC25, CWF19L1, CWF19L2, CXXC1, CYB561D1, CYB561D2, CYB5D1, CYB5D2, CYCS, CYLD, CYP20A1,
CYP39A1, CYP46A1, CYREN, CYRIB, CYSRT1, DAAM1, DAP3, DARS2, DAXX, DAZAP1, DBI, DCAF1, DCAF13, DCAF17, DCAF6, DCAF8, DCAKD, DCDC1, DCLRE1B, DCP1A, DCTN2, DCTN5, DCUN1D2, DCUN1D4, DDA1,
DDB1, DDX1, DDX18, DDX19A, DDX19A-DT, DDX21, DDX23, DDX25, DDX31, DDX41, DDX46, DDX47, DDX49, DDX51, DDX55, DEDD, DENND1A, DENND6B, DERL2, DESI2, DET1, DFFA, DFFB, DGAT1, DGCR8,
DGKZ, DGUOK, DHPS, DHRS1, DHX16, DHX30, DHX33, DHX38, DHX57, DHX8, DIAPH1, DIDO1, DIMT1, DIS3, DIS3L2, DLAT, DLG4, DLL1, DLST, DMAP1, DMXL1, DNAAF19, DNAAF5, DNAAF8, DNAI7,
DNAJA3, DNAJB12, DNAJB13, DNAJB6, DNAJC11, DNAJC12, DNAJC14, DNAJC16, DNAJC17, DNAJC18, DNAJC19, DNAJC2, DNAJC24, DNAJC25, DNAJC25-GNG10, DNAJC30, DNAJC7, DNLZ, DNM1, DNM1L, DNM2, DOCK4, DOHH, DPAGT1, DPCD,
DPF1, DPH1, DPH2, DPH3, DPH5, DPH5-DT, DPH6, DPH6-DT, DPH7, DPM1, DPM2, DPM3, DPP8, DPP9, DPY19L4, DPYSL5, DQX1, DRC7, DRC9, DRG2, DROSHA, DSTYK, DTD1, DTD2, DTX2,
DUS1L, DUS2, DUS3L, DUT, DXO, DYM, DYNC1H1, DYNC1I2, DYNC1LI2, DYNC1LI2-DT, DYNC2I1, DYNC2I2, DYNC2LI1, DYRK4, DZANK1, E2F4, EBAG9, ECD, ECE2, ECH1, ECSIT, EDC4, EDEM2, EDEM3, EDF1,
EED, EEF1A1P23, EEF1AKMT3, EEF1D, EEF2, EEFSEC, EFCAB14, EFCAB7, EFEMP2, EFHB, EFTUD2, EHBP1, EHHADH, EHMT1, EHMT2, EI24, EIF1AD, EIF1B, EIF2A, EIF2AK1, EIF2B1, EIF2B3, EIF2B4, EIF2B5, EIF2D,
EIF2S1, EIF2S2, EIF2S3, EIF3B, EIF3D, EIF3F, EIF3G, EIF3H, EIF3K, EIF3L, EIF3M, EIF4E, EIF4E2, EIF4EBP1, EIF5B, EIF6, EIPR1, ELAC1, ELAC2, ELAVL1, ELK4, ELMOD3, ELOB, ELOC, ELP3,
ELP6, EMC1, EMC1-AS1, EMC3, EMC4, EMC7, EMC8, EME1, EME2, EMG1, EMG1-1, EML6, EMSY, EMSY-DT, ENDOV, ENKD1, ENOX2, ENPP3, ENSG00000064489, ENSG00000100101, ENSG00000115239, ENSG00000120341, ENSG00000120709, ENSG00000124593, ENSG00000139323,
ENSG00000140650, ENSG00000141979, ENSG00000144455, ENSG00000144785, ENSG00000158169, ENSG00000163156, ENSG00000166848, ENSG00000167774, ENSG00000167807, ENSG00000168852, ENSG00000174840, ENSG00000176700, ENSG00000180385, ENSG00000181135, ENSG00000184220, ENSG00000188002, ENSG00000188223, ENSG00000196295, ENSG00000196605, ENSG00000200084, ENSG00000203546, ENSG00000204055, ENSG00000205464, ENSG00000206120, ENSG00000213279,
ENSG00000214439, ENSG00000215154, ENSG00000218175, ENSG00000223508, ENSG00000223797, ENSG00000224032, ENSG00000224043, ENSG00000224311, ENSG00000224358, ENSG00000224505, ENSG00000224647, ENSG00000225806, ENSG00000225975, ENSG00000226864, ENSG00000227036, ENSG00000227492, ENSG00000227540, ENSG00000227775, ENSG00000228015, ENSG00000228274, ENSG00000228293, ENSG00000229388, ENSG00000230124, ENSG00000230216, ENSG00000230400,
ENSG00000232098, ENSG00000233396, ENSG00000234648, ENSG00000235214, ENSG00000235944, ENSG00000236519, ENSG00000236617, ENSG00000237945, ENSG00000239523, ENSG00000239969, ENSG00000240790, ENSG00000242073, ENSG00000244036, ENSG00000245958, ENSG00000246250, ENSG00000247199, ENSG00000247324, ENSG00000248925, ENSG00000249494, ENSG00000249745, ENSG00000250299, ENSG00000251445, ENSG00000253603, ENSG00000253720, ENSG00000254762,
ENSG00000254779, ENSG00000254860, ENSG00000254929, ENSG00000255073, ENSG00000255104, ENSG00000255234, ENSG00000255254, ENSG00000255292, ENSG00000255439, ENSG00000255508, ENSG00000255568, ENSG00000256206, ENSG00000256500, ENSG00000256566, ENSG00000256591, ENSG00000256646, ENSG00000256825, ENSG00000256950, ENSG00000256966, ENSG00000257052, ENSG00000257921, ENSG00000258325, ENSG00000258674, ENSG00000258704, ENSG00000258790,
ENSG00000258881, ENSG00000258924, ENSG00000258957, ENSG00000259164, ENSG00000259467, ENSG00000259522, ENSG00000259943, ENSG00000260101, ENSG00000260219, ENSG00000260233, ENSG00000260526, ENSG00000260608, ENSG00000260735, ENSG00000260806, ENSG00000261067, ENSG00000261071, ENSG00000261242, ENSG00000261459, ENSG00000261832, ENSG00000261886, ENSG00000262099, ENSG00000262304, ENSG00000262587, ENSG00000262633, ENSG00000262660,
ENSG00000262879, ENSG00000263020, ENSG00000263212, ENSG00000263809, ENSG00000263884, ENSG00000263934, ENSG00000264920, ENSG00000266904, ENSG00000266933, ENSG00000267001, ENSG00000267002, ENSG00000267022, ENSG00000267120, ENSG00000267144, ENSG00000267188, ENSG00000267261, ENSG00000267340, ENSG00000267360, ENSG00000267416, ENSG00000267422, ENSG00000267676, ENSG00000267699, ENSG00000268061, ENSG00000268107, ENSG00000268133,
ENSG00000268163, ENSG00000268266, ENSG00000268400, ENSG00000268750, ENSG00000269307, ENSG00000269388, ENSG00000269476, ENSG00000269533, ENSG00000269590, ENSG00000269859, ENSG00000270024, ENSG00000270316, ENSG00000270876, ENSG00000271040, ENSG00000271099, ENSG00000271538, ENSG00000271741, ENSG00000271888, ENSG00000272146, ENSG00000272172, ENSG00000272195, ENSG00000272277, ENSG00000272459, ENSG00000272617, ENSG00000272645,
ENSG00000272647, ENSG00000272662, ENSG00000272869, ENSG00000272921, ENSG00000272994, ENSG00000273015, ENSG00000273154, ENSG00000273155, ENSG00000273299, ENSG00000273432, ENSG00000273674, ENSG00000274322, ENSG00000274760, ENSG00000275198, ENSG00000275294, ENSG00000275645, ENSG00000275646, ENSG00000277142, ENSG00000277524, ENSG00000277602, ENSG00000277830, ENSG00000278013, ENSG00000278922, ENSG00000278952, ENSG00000279140,
ENSG00000279212, ENSG00000279329, ENSG00000279446, ENSG00000279901, ENSG00000280161, ENSG00000280426, ENSG00000280554, ENSG00000280671, ENSG00000280734, ENSG00000281010, ENSG00000281501, ENSG00000282836, ENSG00000283189, ENSG00000283253, ENSG00000283352, ENSG00000283515, ENSG00000283549, ENSG00000283563, ENSG00000283590, ENTPD1-AS1, ENTPD3-AS1, ENTR1, ENTREP3, ENY2, EP400,
EPCIP-AS1, EPN1, EPRS1, ERBB2, ERCC1, ERCC5, ERCC6L2, ERCC6L2-AS1, ERG28, ERH, ERI1, ERI3, ERLEC1, ERLIN2, ERO1B, ERP44, ERVK3-1, ESCO2, ESF1, ESPL1, ESS2, ESYT1, ETF1, ETFDH, ETFRF1,
EXD2, EXD3, EXO1, EXOC1, EXOC2, EXOC4, EXOC6B, EXOSC1, EXOSC2, EXOSC3, EXOSC4, EXT1, EZR, F8, FAAP100, FADD, FADS2, FAF1, FAHD1, FAM114A2, FAM117A, FAM120B, FAM133B, FAM149B1, FAM162A,
FAM168A, FAM174C, FAM185A, FAM187A, FAM193A, FAM193B, FAM222A, FAM228B, FAM234B, FAM32A, FAM81A, FAN1, FANCD2, FANCG, FANCM, FARSA, FASTKD1, FASTKD3, FASTKD4, FASTKD5, FAT1, FBF1, FBXL12, FBXL18, FBXL19,
FBXL19-AS1, FBXL9P, FBXO15, FBXO22, FBXO28, FBXO31, FBXO38, FBXO45, FBXO46, FBXO48, FBXO9, FBXW11, FBXW2, FBXW5, FBXW7, FBXW8, FBXW9, FCSK, FDPS, FDX2, FDXR, FEM1A, FEM1B, FEN1, FERRY3,
FGD6, FGFR1, FHIT, FIBP, FIG4, FIRRM, FIS1, FIZ1, FKBP1A, FKBP3, FKBP4, FKTN, FKTN-AS1, FLNC-AS1, FMC1, FMC1-LUC7L2, FMNL2, FNTB, FO704657.1, FOXA3, FOXJ3, FOXO4, FOXRED1, FRA10AC1, FRG1,
FRG1-DT, FRG1CP, FRG1HP, FRS3, FSAF1, FSD1, FTO, FTSJ1, FTSJ3, FUBP3, FUNDC2, FUZ, FYCO1, FYTTD1, FZR1, G6PC3, GAB1, GAB2, GABPA, GADD45GIP1, GAK, GALK2, GALM, GAPVD1, GARNL3,
GARS1, GATAD1, GATB, GATC, GBA1, GBA1LP, GBA2, GCC2, GCDH, GDAP1, GEMIN6, GEMIN7, GEMIN8, GET3, GET4, GFER, GFI1B, GFM1, GFM2, GFOD3P, GFUS, GGA1, GGA3, GGCX, GGH,
GGPS1, GHITM, GID4, GID8, GIHCG, GIN1, GIT2, GLI4, GLO1, GLOD4, GLRX5, GLT8D1, GLUD1P3, GMFB, GMPPA, GMPPB, GMPR2, GNAS, GNL1, GNPAT, GNPTG, GOLGA1, GOLGA3, GOLGA4, GOLGA5,
GON4L, GON7, GORAB, GORAB-AS1, GORASP2, GOSR2, GPANK1, GPATCH4, GPBP1L1, GPD1L, GPKOW, GPLD1, GPR107, GPR108, GPR137, GPS1, GPS2, GPT2, GRK4, GRK5, GRPEL2, GRWD1, GSPT1, GSTA4, GSTCD,
GSTZ1, GTF2A1, GTF2A1-AS1, GTF2E1, GTF2H3, GTF2H4, GTF2I, GTF2IP12, GTF2IP4, GTF2IRD1P1, GTF3C2, GTF3C2-AS2, GTF3C3, GTF3C4, GTF3C5, GTF3C6, GTPBP2, GTPBP3, GTPBP8, GTSE1, GTSE1-DT, GUCD1, GUSB, GUSBP1, GUSBP11,
H2BC6, H3-3B, HACD2, HACE1, HADHA, HADHB, HAGH, HARBI1, HARS1, HARS2, HAUS6, HBP1, HBS1L, HCFC1, HCFC1R1, HDAC4, HDAC4-AS1, HDAC6, HDAC8, HDDC3, HDGF, HDHD5, HDHD5-AS1, HDLBP, HEATR1,
HEATR6, HECTD3, HELQ, HEMK1, HERC3, HEXD, HEXIM2, HIBCH, HIF1AN, HIKESHI, HIPK1, HIPK1-AS1, HIRA, HIRIP3, HM13, HMBOX1, HMG20A, HMGB1, HMGN4, HMGXB3, HMGXB4, HNRNPA2B1, HPS4, HS2ST1, HSBP1,
HSCB, HSD11B1L, HSD17B4, HSD17B6, HSF2BP, HSP90B1, HSPA13, HSPA9, HSPB6, HSPB9, HSPBP1, HSPH1, HTATSF1, HTD2, HTRA2, HUS1, HYCC2, IBA57, IBA57-DT, ICE1, IDH1, IDH3B, IER2, IFRD1, IFRD2,
IFT172, IFT20, IFT70A, IFT70B, IFT74, IFTAP, IGHMBP2, IK, IL23A, ILF3, ILF3-DT, ILK, IMP4, IMPACT, INCENP, ING3, ING4, INKA2, INO80, INO80B, INO80B-WBP1, INO80E, INPP5B, INPP5K, INSIG2,
INTS1, INTS12, INTS14, INTS15, INTS4, INTS5, INTS9, INVS, IPO11, IPO13, IPO4, IPO7, IPO8, IPO9, IPO9-AS1, IPPK, IQANK1, IQCK, IQGAP3, IRAK1, IREB2, IRF2BP1, IRGQ, ISCA1, ISCU,
ISG20L2, IST1, ISY1, ISY1-RAB43, ITCH, ITFG1, ITFG2-AS1, ITGB3BP, ITPR1, ITPR1-DT, ITSN1, JARID2, JMJD4, JMJD6, JMJD7, JMJD7-PLA2G4B, JMJD8, JOSD2, JRK, JTB, JTB-DT, KANSL1, KANSL3, KARS1, KAT2A,
KAT5, KAT7, KAT8, KATNAL1, KATNB1, KBTBD4, KBTBD6, KBTBD6-DT, KBTBD7, KBTBD8, KCNC3, KCNN3, KCTD10, KCTD17, KCTD21, KCTD21-AS1, KCTD5, KDM1A, KDM4D, KDM5A, KHDC4, KIAA0319L, KIAA0586, KIAA0825, KIAA1143,
KIAA1191, KIAA1328, KIAA1586, KIAA2013, KIF15, KIF20A, KIF3C, KIF9, KIFBP, KLC4, KLHDC10, KLHDC2, KLHDC3, KLHDC4, KLHL18, KLHL20, KLHL24, KLHL28, KLHL8, KLRG1, KMT2A, KMT2B, KMT2D, KMT2E, KNOP1,
KNSTRN, KPNA1, KPNA3, KPNA5, KPTN, KRABD3, KRIT1, KRR1, KRT10, KRT10-AS1, KSR1, KTN1, KTN1-AS1, KYAT1, L3MBTL2, LAMP1, LAMTOR2, LAMTOR3, LAMTOR5, LAMTOR5-AS1, LARP4, LARS1, LARS2, LAS1L, LCDR,
LCMT1, LCMT1-AS1, LCORL, LDAH, LEMD2, LETM1, LETMD1, LGMN, LHPP, LIG1, LIN37, LIN9, LINC00652, LINC00662, LINC00680, LINC01260, LINC01547, LINC01609, LINC02987, LINC03009, LIPT1, LIX1L-AS1, LLGL1, LMAN2, LMAN2L,
LMBR1, LMBRD2, LMNA, LMNB2, LMTK3, LNP1, LOC100288637, LOC100507250, LOC101929566, LOC101929609, LOC101929657, LOC105372295, LOC105372480, LOC105373496, LOC124900339, LOC124901405, LOC124902280, LOC124902453, LOC124903031, LOC124904890, LOC124904917, LOC124905013, LOC127814295, LONP1, LONP2,
LPXN, LRGUK, LRPAP1, LRPPRC, LRRC37A5P, LRRC40, LRRC41, LRRC45, LRRC47, LRRC51, LRRC59, LRRC8A, LRRFIP2, LRSAM1, LRWD1, LSG1, LSM10, LSM5, LTA4H, LTAP1, LTBR, LTN1, LTO1, LUC7L, LUC7L2,
LYPD5, LYPLA2, LYRM7, LYSMD1, LZIC, LZTR1, M6PR, MAD2L1BP, MADCAM1, MADD, MAF1, MAGOH, MAGOH-DT, MAGOHB, MAIP1, MAN2C1, MANBAL, MANF, MAP1LC3B, MAP2K5, MAP2K5-DT, MAP2K6, MAP3K10, MAP3K11, MAP3K13,
MAP3K7, MAP4K1, MAPK8IP3, MAPKAPK5, MAPKAPK5-AS1, MARCHF5, MARK4, MARS1, MASTL, MATCAP2, MAU2, MAX, MAZ, MBD1, MBD3, MBD5, MBTPS2, MCAT, MCEE, MCM10, MCM3, MCM3AP, MCM8, MCM8-AS1, MCMBP
